positive regulation of nervous system process
Rattus norvegicus, Gene Ontology annotations

Any process that activates or increases the frequency, rate or extent of a neurophysiological process.

Identifier: GO:0031646
Synonyms: positive regulation of neurological process; positive regulation of neurological system process; positive regulation of neurophysiological process; up regulation of neurological process; up-regulation of neurological process; upregulation of neurological process
Parent terms: is a regulation of nervous system process; is a positive regulation of multicellular organismal process
Regulates: positively regulates nervous system process
Child terms with annotated genes: positive regulation of myelination (29); positive regulation of transmission of nerve impulse (12); positive regulation of inhibitory postsynaptic potential (10); positive regulation of sensory perception of pain (7)
Aspect: biological process
Evidence codes: ISO sequence orthology

Genes annotated directly (1):
- Fgfbp3 (fibroblast growth factor binding protein 3): involved in, ISO

Further genes annotated to more specific terms (58):
Abat, Atpsckmt, C3, Cartpt, Cdk18, Chrnb4, Cntnap2, Cst7, Dag1, Dicer1, Egr2, Elovl4, Gba1, Grin2a, Grin2b, Grm5, Hcrt, Hgf, Hnrnpk, Igf1, Igsf9b, Il6, Itga2, Itgax, Mag,
Mir23a, Mtnr1b, Myrf, Ncmap, Ngfr, Nlgn2, Nlgn3, Nmu, Nrdc, Ntsr1, Oprk1, Pard3, Pawr, Qki, Rapgef4, Rims1, Rims2, Rnf10, Rnf220, S100b, Slc25a12, Smarca4, Sox10, Tac1, Tac4,
Tenm4, Tf, Tnfrsf1b, Tnr, Tppp, Trpv1, Wasf3, Zfp488
